Organism: Homo sapiens
Source: miEAA, NPInter precursor

microRNAs (5):
hsa-mir-30c-1 hsa-mir-107 hsa-mir-29c hsa-mir-421 hsa-mir-6838

microRNA set: MAPK8
